GO term: norepinephrine biosynthetic process
Species: Canis lupus familiaris
Database: Gene Ontology annotations
Description: The chemical reactions and pathways resulting in the formation of norepinephrine, a hormone secreted by the adrenal medulla, and a neurotransmitter in the sympathetic peripheral nervous system and in some tracts in the central nervous system. It is also the demethylated biosynthetic precursor of epinephrine.
Identifier: GO:0042421
Synonyms: levarterenol biosynthesis; levarterenol biosynthetic process; noradrenaline biosynthesis; noradrenaline biosynthetic process; norepinephrine anabolism; norepinephrine biosynthesis
Parent terms: is a norepinephrine metabolic process; is a catecholamine biosynthetic process
Aspect: biological process
Evidence codes: IBA biological aspect of ancestor; IEA electronic annotation; ISS sequence or structural similarity

Genes annotated directly (4):
- DBH (dopamine beta-hydroxylase): involved in, IBA; IEA; ISS
- MOXD1 (monooxygenase DBH like 1): involved in, IEA
- MOXD2 (monooxygenase DBH like 2): involved in, IEA
- TH (tyrosine hydroxylase): involved in, IBA; IEA
